GO term: thiamine binding
Species: Pseudomonas aeruginosa PAO1
Database: Gene Ontology annotations
Description: Binding to thiamine (vitamin B1), a water soluble vitamin present in fresh vegetables and meats, especially liver.
Identifier: GO:0030975
Synonyms: thiamin binding; vitamin B1 binding
Parent terms: is a vitamin binding; is a cation binding; is a alcohol binding; is a heterocyclic compound binding; is a sulfur compound binding
Aspect: molecular function
Evidence codes: IBA biological aspect of ancestor

Genes annotated directly (3):
- PA0222 (hypothetical protein): enables, IBA
- PA2377 (hypothetical protein): enables, IBA
- PA3250 (hypothetical protein): enables, IBA
